# glucose 1-dehydrogenase [NAD(P)+] activity

Organism: Homo sapiens
Source: Gene Ontology annotations
Aspect: molecular function
Evidence codes: IEA electronic annotation; ISS sequence or structural similarity

Catalysis of the reaction: beta-D-glucose + NAD(P)+ = D-glucono-1,5-lactone + NAD(P)H.

Genes annotated directly (2):
- H6PD (hexose-6-phosphate dehydrogenase/glucose 1-dehydrogenase): enables, IEA
- DHDH (dihydrodiol dehydrogenase): enables, ISS

Identifier: GO:0047936
Parent terms: is a glucose dehydrogenase activity; is a oxidoreductase activity, acting on the CH-OH group of donors, NAD or NADP as acceptor
Child terms with annotated genes: glucose 1-dehydrogenase (NAD+) activity (1); glucose 1-dehydrogenase (NADP+) activity (2)
